Organism: Mus musculus
Source: Mouse Genome Informatics, Mammalian Phenotype annotations of single-gene genotypes

Genes whose perturbation gives this phenotype (1):
- Nadk2 (NAD kinase 2, mitochondrial): Nadk2<tm1a(EUCOMM)Wtsi>/Nadk2<tm1a(EUCOMM)Wtsi> PMID:28923496

Further genes annotated to more specific terms (3):
Slc3a1, Slc7a7, Slc7a9

Phenotype: increased lysine level
increase in the amount of lysine (2,6-diaminohexanoic acid), an essential alpha-amino acid used in protein biosynthesis
Identifier: MP:0030721
Parent terms: is a increased amino acid level; is a abnormal lysine level
Child terms with annotated genes: lysinuria (3); increased circulating lysine level (1)
